RHBDL1 (Homo sapiens): relations recorded in curated interaction databases

RHBDL1 interacts with ABHD16A (IntAct/BioGRID) [PMID 32296183]; APOD (IntAct/BioGRID) [PMID 32296183]; C4orf3 (IntAct/BioGRID) [PMID 32296183]; COMT (IntAct/BioGRID) [PMID 32296183]; DLG3 (IntAct/BioGRID) [PMID 26186194, 28514442, 33961781]; FXYD6 (IntAct/BioGRID) [PMID 32296183]; HERC3 (BioGRID) [PMID 26186194]; ITGB8 (IntAct/BioGRID) [PMID 28514442, 33961781]; KRTAP10-8 (IntAct/BioGRID) [PMID 32296183]; KRTAP2-3 (BioGRID) [PMID 32296183]; KRTAP2-4 (IntAct/BioGRID) [PMID 32296183]; KRTAP6-3 (BioGRID) [PMID 32296183]; MAGI2 (IntAct/BioGRID) [PMID 28514442, 33961781]; MAGI3 (IntAct/BioGRID) [PMID 26186194, 28514442, 33961781]; MFF (IntAct/BioGRID) [PMID 32296183]; SPTSSA (IntAct/BioGRID) [PMID 32296183]; TRARG1 (BioGRID) [PMID 32296183]; VAC14 (IntAct/BioGRID) [PMID 32296183].